Disease: X-Linked Intellectual Developmental Disorder 110
Species: Rattus norvegicus
Database: Rat Genome Database disease ontology annotations
Description: A disease characterized by moderately to severely impaired intellectual development. Caused by a hemizygous mutation in the FGF13 gene on chromosome Xq26.
Identifier: DOID:9005113
Synonyms: XLID110
Parent terms: is a syndromic X-linked intellectual disability
Evidence codes: ISO sequence orthology

Genes annotated directly (1):
- Fgf13 (fibroblast growth factor 13): ISO from OMIM; ISO from ClinVar PMID:34184986
